Disease: acute intermittent porphyria
Species: Saccharomyces cerevisiae S288C
Database: Alliance of Genome Resources disease annotations
Description: An autosomal dominant porphyria that is due to a deficiency of HYDROXYMETHYLBILANE SYNTHASE in the LIVER, the third enzyme in the 8-enzyme biosynthetic pathway of HEME. Clinical features are recurrent and life-threatening neurologic disturbances, ABDOMINAL PAIN, and elevated level of AMINOLEVULINIC ACID and PORPHOBILINOGEN in the urine.
Identifier: DOID:3890
Synonyms: acute intermittent porphyrias; AIP; AIP - acute intermittent porphyria; hydroxymethylbilane synthase deficiency; PBGD deficiencies; PBGD Deficiency
Parent terms: is a acute porphyria; is a Hepatic Porphyrias
Evidence codes: IEA electronic annotation

Associated genes (2):
- HEM1 (5-aminolevulinate synthase): marker via orthology, IEA based on ALAS2 (Hsa)
- HEM3 (hydroxymethylbilane synthase): implicated via orthology, IEA based on HMBS (Hsa), Hmbs (Mmu); IEA based on HMBS (Hsa)
